GO term: meiotic spindle midzone
Species: Macaca mulatta
Database: Gene Ontology annotations
Description: The area in the center of the meiotic spindle where the spindle microtubules from opposite poles overlap.
Identifier: GO:1990385
Parent terms: is a spindle midzone; part of meiotic spindle
Aspect: cellular component
Evidence codes: IBA biological aspect of ancestor

Genes annotated directly (1):
- INCENP (inner centromere protein): is active in, IBA
